ATPase activator activity
Rattus norvegicus, Gene Ontology annotations

Binds to and increases the activity of an ATP hydrolysis activity.

Identifier: GO:0001671
Synonyms: ATPase stimulator activity
Parent terms: is a molecular function activator activity
Aspect: molecular function
Evidence codes: IBA biological aspect of ancestor; IDA direct assay; IEA electronic annotation; ISO sequence orthology; ISS sequence or structural similarity

Genes annotated directly (24):
- Hscb (HscB mitochondrial iron-sulfur cluster co-chaperone): enables, IEA
- Nkrf (NFKB repressing factor): enables, IBA; IEA; ISO
- Atp1b1 (ATPase Na+/K+ transporting subunit beta 1): enables, IBA; IEA; ISO
- Dnajb4 (DnaJ heat shock protein family (Hsp40) member B4): enables, IEA; ISO
- Tor1aip1 (torsin 1A interacting protein 1): enables, IEA; ISS; ISO
- Ahsa1 (activator of Hsp90 ATPase activity 1): enables, IEA; IBA; ISO
- Atp1b3 (ATPase Na+/K+ transporting subunit beta 3): enables, IBA; ISO
- Dnajb2 (DnaJ heat shock protein family (Hsp40) member B2): enables, IEA; ISO
- Dnajc10 (DnaJ heat shock protein family (Hsp40) member C10): enables, ISO
- Rab6a (RAB6A, member RAS oncogene family): enables, IDA PMID:11062069
- Atp1b2 (ATPase Na+/K+ transporting subunit beta 2): enables, IBA; ISO
- Atp4b (ATPase H+/K+ transporting subunit beta): enables, IBA
- Rab4a (RAB4A, member RAS oncogene family): enables, IDA PMID:11062069
- Ahsa2 (activator of HSP90 ATPase homolog 2): enables, IEA; IBA
- Tor1aip2 (torsin 1A interacting protein 2): enables, IEA; ISS; ISO
- Dnaja2 (DnaJ heat shock protein family (Hsp40) member A2): enables, ISS; IBA; ISO
- Grpel1 (GrpE-like 1, mitochondrial): enables, IDA PMID:9694873
- Dnajb6 (DnaJ heat shock protein family (Hsp40) member B6): enables, ISO
- Rab3a (RAB3A, member RAS oncogene family): enables, IDA PMID:11062069
- Dnajb1 (DnaJ heat shock protein family (Hsp40) member B1): enables, IEA; ISO
- Dnajc24 (DnaJ heat shock protein family (Hsp40) member C24): enables, IBA; IEA; ISO
- Dnaja1 (DnaJ heat shock protein family (Hsp40) member A1): enables, IDA PMID:9605323; ISS; IBA; IEA; 1 more
- Gtf2h4 (general transcription factor 2H subunit 4): enables, IEA
- Fxyd2 (FXYD domain-containing ion transport regulator 2): enables, ISO
